# ICD10:D643

Organism: Homo sapiens
Source: DISEASES (Jensen lab), knowledge channel; confidence from 1 to 5

Genes annotated directly (3):
- ABCB7 (ATP binding cassette subfamily B member 7): confidence 5, MedlinePlus
- ALAS2 (5'-aminolevulinate synthase 2): confidence 5, MedlinePlus
- TRNT1 (tRNA nucleotidyl transferase 1): confidence 5, MedlinePlus
